PD232067
Homo sapiens, Probes & Drugs

Targets (6):
- KMT2A (lysine methyltransferase 2A): biochemical pActivity 4.95
- MAPT (microtubule associated protein tau): biochemical pActivity 4.75
- MEN1 (menin 1): biochemical pActivity 4.95
- NPC1 (NPC intracellular cholesterol transporter 1): biochemical pActivity 6.2
- RAB9A (RAB9A, member RAS oncogene family): biochemical pActivity 6.45
- SMN1 (survival of motor neuron 1, telomeric): biochemical pActivity 5.6
